# MP_ABNORMAL_MATERNAL_BEHAVIOR

Organism: Mus musculus
Source: MSigDB 2026.2.Mm, Mammalian Phenotype Ontology

any anomaly in any response from the mother or attending female related to the ability of young to thrive

Members (119):
Tusc2 Ing1 Rims2 Mbp Nos1 Glb1 Cspg5 Hr Sirt1 Rora Kalrn Gabrb3 Grin1 Ldoc1 Plin2 Anxa4 Khdrbs1 Sftpb Oca2 Crebrf Lgi4 Aplnr Slc35c1 Pcdh15 Rnf213
Npas3 Ccnd1 Chst8 Gng8 Fign Cacna1a Hyal2 Tfap2a Mest Mitf Gatad2b Ddc Grm1 Rims1 Nsdhl Nmbr Spta1 Thra Ambp Shank1 Orai1 Cdh23 Magel2 Gnal Oxt
Adgrl1 Ocln Map6 Xrcc5 Vrk3 Prlr Mpzl3 Epha4 Hoxb2 Apoe Tnfsf11 Nags Chd7 Shank2 Slc7a7 Peg3 Whrn Nr2e1 Mgat2 Cort Cadps2 Mbd2 Dgki Afap1 Ccdc157
Fosb Dscam Dlg4 Tpst1 Mybl1 Mcoln3 Dock7 Cux1 Edaradd Mgat5 Ap3b1 Grb7 Slc6a3 Foxb1 Gabra1 Esr1 Oxtr Slc12a2 Glrb Inhbb Tbx15 Tph2 Xrcc6 Col5a2 Fyn
Espn Fmn2 Gabrd Gnb1 Arv1 Sirt6 Ube2q1 Nek8 Ctnna2 Kcnj6 Aebp1 Per2 Apc Adcyap1 Lrp4 Neurl1a Mocos Tmie Irs4

Exact source: MP:0008779
